Organism: Homo sapiens
Source: Alliance of Genome Resources disease annotations
Evidence codes: IAGP association of genotype and phenotype; IEA electronic annotation; IMP mutant phenotype

Associated genes (8):
- ALPG (alkaline phosphatase, germ cell): implicated via orthology, IEA based on PHO8 (Sce)
- ALPI (alkaline phosphatase, intestinal): implicated via orthology, IEA based on PHO8 (Sce)
- ALPL (alkaline phosphatase, biomineralization associated): implicated via orthology, IEA based on PHO8 (Sce)
- ALPP (alkaline phosphatase, placental): implicated via orthology, IEA based on PHO8 (Sce)
- CBFB (core-binding factor subunit beta): implicated via orthology, IEA based on Cbfb (Mmu)
- CEBPB (CCAAT enhancer binding protein beta): implicated via orthology, IEA based on Cebpb (Mmu)
- MSX2 (msh homeobox 2): implicated, IAGP
- RUNX2 (RUNX family transcription factor 2): implicated, IAGP PMID:9182765; IAGP; IMP PMID:29357927 | implicated via orthology, IEA based on Runx2 (Mmu)

Further genes annotated to more specific terms (1):
FIG4

Disease: cleidocranial dysplasia
An osteochondrodysplasia that has material basis in mutations in the RUNX2 gene which results in undeveloped or absent located in clavicle along with delayed closing of fontanels in the located in skull.
Identifier: DOID:13994
Synonyms: CCD; CLCD1; cleidocranial digital dysostoses; cleidocranial digital dysostosis; cleidocranial dysostoses; cleidocranial dysostosis
Parent terms: is a autosomal dominant disease; is a osteochondrodysplasia; is a Craniofacial Abnormalities
Child terms with annotated genes: Yunis-Varon syndrome (1)
